Compound: POLYGODIAL
Species: Homo sapiens
Database: Probes & Drugs

Targets (5):
- CHRNA4 (cholinergic receptor nicotinic alpha 4 subunit): cellular pActivity 4.2
- CHRNB2 (cholinergic receptor nicotinic beta 2 subunit): cellular pActivity 4.2
- TRPA1 (transient receptor potential cation channel subfamily A member 1): activator; biochemical pActivity 6.4; cellular pActivity 7.23
- CHRNB4 (cholinergic receptor nicotinic beta 4 subunit): cellular pActivity 4.32
- CHRNA3 (cholinergic receptor nicotinic alpha 3 subunit): cellular pActivity 4.32
